Transcription factor: ZNF382 (zinc finger protein 382)
Species: Homo sapiens
Database: ChEA3, ARCHS4 co-expression library
Content: the 300 genes whose expression follows the factor's most closely across public RNA-seq samples

Co-expressed genes (300):
YWHAQP5, ZNF793, CA5A, ZBTB8B, MCF2L2, FAM221A, TSLIG3C, CCDC122, SLC35E3, ZNF891, ZNF713, ZNF556, PCDHA4, TRIM73, ZNF774, WTIP, ZBTB8A, ZNF506, NPFFR1, TCF23, MPV17L, ZNF445, RPS6KA5, KIR3DX1, AP4S1,
ACBD7, HCAR1, TLCD2, WDPCP, GTF2IRD2, TMEM212, ASPA, FAM228B, OLA1P3, HTN1, LRRC57, ASB3, ZNF554, PKD1L2, CYSLTR1, OR7D2, HERC2P8, CFAP69, ACOT11, ADAMTSL3, HERC2P5, INTU, FBXO48, ORC4, ZNF26,
METTL21A, RILPL1, TMEM266, KCNV1, MORN3, ZNF665, TMEM192, FAM227A, SLC9A4, SHISA9, ZNF850, BCAS4, ZNF8, HNRNPA1P54, SPATA6L, C5AR2, RPAP2, TCEANC2, ZNF383, TRIM72, ODF2L, CCDC125, ZNF785, CATSPERG, PPP5D1P,
ZNF431, NMNAT1, HYKK, GEMIN6, MGAT4C, KIF6, SPIRE2, KCNB1, ZNF674, CNKSR3, TRMT9B, RNFT2, MYLK3, FRK, CCDC30, ZNF70, PDE4C, ZNF37BP, ADGRD2, MRPS17P1, TOGARAM2, PCDHB1, SLC25A16, OPHN1, CLN5,
AGO3, SLC14A2, C2CD3, ZNF716, DMAC2L, SH2D3A, IZUMO2, PGBD4, ABCA9, MIPOL1, KIAA1328, MAGI2, TCAF2, GALR1, TTC7B, NUGGC, ATP1A4, FGF13, U2AF2, DAPK2, METTL2B, OPA3, GABPB2, LINC02210, HINFP,
POU5F2, TMEM105, SZRD1, HELB, EFCAB12, PSPN, ZNF320, GTF2IP7, GANAB, CYB5R5, XKR9, FSIP2, ZNF471, PCDHGA6, PDCD6IPP2, GPR137C, LHFPL5, CFAP92, APH1A, CCNB3P1, KCNG4, ASTN2, NXNL2, ZNF829, GNRHR2,
PCDHA9, ISY1-RAB43, CDKL5, GK5, SLC26A8, DISP2, XKR4, INO80C, ZNF519, ZNF562, MTO1, MOGAT3, CFAP74, CCDC169, IDO2, TERB1, TMEM213, FER1L5, GLIPR1L2, CCDC144A, PAAF1, SCLY, ZKSCAN3, PDZD7, OPRD1,
LRRD1, XPNPEP3, CYP27C1, FOXL2NB, P2RX5-TAX1BP3, SLC27A5, FBXO15, HDGF, ZDHHC15, LRRC59, TSPAN10, CCDC90B, ZDHHC24, FAM153CP, REXO1L1P, RBM22P2, WFDC1, PTGES3L, CNR2, CROCCP3, LRRC74B, PDE11A, ZBTB25, PLA2G4C, RDH13,
KCTD19, F2RL3, SLC36A2, GRAMD4P3, CEACAM22P, CFAP54, TPH2, ZNF843, STPG1, ZNF99, PRR19, ABCC9, RHBG, SCAND2P, ZSCAN30, UPF1, ADAM32, ZNF670-ZNF695, ZNF101, ATP9B, TRAF7, AKR1B15, GADL1, USP8, USHBP1,
LRRC36, COX18, STMND1, TIGD1, LDHAL6CP, ABHD1, EYS, SRD5A1, EFCAB6, SPINK9, DNAL1, CATSPER2, PEX26, MAS1, PXMP4, CA5B, MOGS, LYRM7, UBXN2A, WHAMMP3, EIF4G1, DCDC1, CHRNA7, PTGR2, GSTO2,
SULT1B1, SLFN12L, ZNF37A, RAB1B, GLB1L3, GFOD2, ZNF568, TCTN1, KCNE4, GSG1, IRGQ, WDR1, SEC61A1, NOS1, TMEM182, POLN, CLN3, RASEF, TMC2, RAB35, PCBD2, CRYBB2P1, P4HB, CFAP221, POLR2J3,
RASGRP3, L2HGDH, NEDD4, ZNF396, SCAI, KIAA2012, PLEKHD1, ASB18, GPR82, EFCAB11, CYP46A1, NOP9, DAND5, ZNF667, NACC1, ZNF557, AP1M1, MBD5, PCDHGA8, TRAPPC2, KPNA5, UNC80, DRC8, GABRG3, ZFP14
